Structure: wing vein L1
Species: Drosophila melanogaster
Database: Alliance of Genome Resources curated wild-type expression
Description: Anterior longitudinal vein of the wing blade. It is contiguous with the distal costal vein, which follows the anterior wing margin, and posterior to the proximal costal vein.
Identifier: FBbt:00004759
Synonyms: radius 1; wing vein R1
Parent terms: is a longitudinal vein

Genes expressed here (9):
- rho (rhomboid): (pupal stage, RNA in situ) PMID:8504935; (larval stage, RNA in situ) PMID:8504935
- Gr28b (Gustatory receptor 28b): (adult stage, in situ reporter) PMID:18067151
- klu (klumpfuss): (third instar larval stage, in situ reporter) PMID:9272953; (third instar larval stage, RNA in situ) PMID:9272953
- nrm (neuromusculin): (pupal stage, in situ reporter) PMID:1381943
- sc (scute): (third instar larval stage, immunohistochemistry) PMID:2044964
- dpr1 (defective proboscis extension response 1): (adult stage, in situ reporter) PMID:22425156
- nocte (no circadian temperature entrainment): (adult stage, in situ reporter) PMID:19874792
- nan (nanchung): (adult stage, in situ reporter) PMID:19874792
- ChAT (Choline acetyltransferase): (adult stage, in situ reporter) PMID:8586966
